microRNA set: protein linear deubiquitination (GO:1990108)
Species: Mus musculus
Database: miEAA, GO Annotations indirect mature

microRNAs (9):
- mmu-miR-1195
- mmu-miR-1199-5p
- mmu-miR-17-5p
- mmu-miR-203-3p
- mmu-miR-24-3p
- mmu-miR-3089-5p
- mmu-miR-3106-5p
- mmu-miR-384-3p
- mmu-miR-546
